Organism: Caenorhabditis elegans
Source: WormEnrichr library GO Biological Process AutoRIF Predicted zscore
Set type: genes predicted for the term from their co-expression with genes already linked to it

Genes (200):
abi-1, acl-8, acly-2, acs-13, acs-19, acs-4, B0546.3, bath-40, bris-1, btbd-10, C01F1.6, C03H5.6, C06A1.4, C25A11.10, C27D9.1, C39D10.7, car-1, cbd-1, cdc-48.1, cdk-12, ced-3, cey-2, cgh-1, chc-1, chs-1,
clh-5, cnk-1, cnt-1, cpar-1, cpg-1, cpg-2, ctns-1, cye-1, cyld-1, cyp-31A2, D1044.6, D2096.12, dab-1, dagl-2, daz-1, dbn-1, dgk-4, dgtr-1, dhhc-8, dkf-2, eat-6, efa-6, efr-3, egg-1, egg-2,
egg-3, egg-4, egg-6, egl-4, elli-1, exoc-8, F13B12.6, F22G12.4, F33E11.3, F41H10.3, F43D2.2, F45F2.10, F53C11.5, F53F8.5, F54E12.2, F55A11.7, F56C9.10, gei-17, gfat-1, gfat-2, gla-3, gld-1, gldi-2, gldi-5, gln-5,
gtbp-1, haf-2, hipr-1, hpo-11, hrde-1, hum-1, hxk-1, ida-1, ikke-1, ima-2, inpp-4B, inpp-5K, itsn-1, kca-1, kin-4, larp-5, lat-1, lin-23, lin-36, lin-41, lin-45, lip-1, M01B12.4, M04F3.5, M106.2,
maco-1, maph-1.2, max-2, memi-1, memi-2, memi-3, mesp-1, mex-1, mex-5, mrp-4, mtm-6, nfx-1, nhl-2, npp-14, npp-7, npp-9, nprt-1, nte-1, oma-2, osta-3, par-3, parp-1, pcf-11, perm-1, perm-2,
perm-4, pipp-4P, pis-1, pitr-1, pkc-1, plk-3, pod-1, ppm-1.A, pqn-20, ptc-1, ptpn-22, puf-10, puf-11, puf-3, puf-5, pup-2, pygl-1, R04D3.3, R10H10.7, rabx-5, ret-1, rfip-2, rimb-1, rme-2, rml-1,
rnp-8, rskn-1, scav-2, scrm-1, sel-5, skn-1, slfl-5, slmp-1, sqv-1, sqv-2, sqv-5, T04A8.7, T04C9.1, T09F3.2, T19B4.5, T23B12.6, T24D1.3, T26A8.4, T28B11.1, tbc-8, tcc-1, tsg-101, ubxn-3, unc-11, unc-16,
unc-34, unc-60, vab-1, vacl-14, vbh-1, vha-7, vps-15, vps-35, W04A8.6, wdr-5.3, wip-1, xnd-1, Y41D4B.4, Y41E3.7, Y49G5B.1, Y50D7A.8, Y51F10.3, Y54G2A.26, Y55B1AR.2, Y56A3A.16, Y59A8B.21, Y65A5A.2, ZC266.1, zfp-1, zyg-9

Gene set: positive regulation of apoptotic process involved in development (GO:1904747)
